# DG(22:2n6/0:0/18:4n3)

Organism: Homo sapiens
Source: Harmonizome dataset HMDB Metabolites of Enzymes
Set type: metabolite
Association: protein-metabolite associations by manual literature curation
Measurement: association by literature curation

Genes (108):
AGK, AKAP13, ARAF, ARHGAP29, ARHGAP45, ARHGEF2, ARHGEF28, AWAT1, AWAT2, BRAF, CDC42BPA, CDC42BPB, CDC42BPG, CDIPT, CDS1, CDS2, CEL, CHPT1, CIT, DAGLA, DAGLB, DEF8, DGAT1, DGAT2, DGAT2L6,
DGKA, DGKB, DGKD, DGKE, DGKG, DGKH, DGKI, DGKK, DGKQ, GAL3ST1, GMIP, KSR1, KSR2, LIPC, LIPE, LIPF, LIPG, LPL, MOGAT1, MOGAT2, MOGAT3, MYO9B, PCYT1A, PGS1, PITPNM1,
PLCB1, PLCB2, PLCB3, PLCB4, PLCD1, PLCD3, PLCD4, PLCE1, PLCG1, PLCG2, PLCH1, PLCH2, PLCZ1, PLEKHM1, PLEKHM3, PLPP1, PLPP2, PLPP3, PNLIP, PNLIPRP1, PNLIPRP2, PNLIPRP3, PNPLA2, PNPLA3, PNPLA4,
PRKCA, PRKCB, PRKCD, PRKCE, PRKCG, PRKCH, PRKCI, PRKCQ, PRKCZ, PRKD1, PRKD2, PRKD3, RAF1, RAPGEF2, RASGRP1, RASGRP2, RASGRP4, RASSF1, ROCK1, ROCK2, SGMS1, SGMS2, SLC27A1, STAC3, TNS2,
TRPC3, TRPC6, TRPC7, UNC13A, UNC13B, UNC13C, VAV2, VAV3

Link: http://www.hmdb.ca/metabolites/HMDB56346
